# Epilepsy, Frontal Lobe

Organism: Homo sapiens
Source: DisGeNET, curated associations
Class: Disease or Syndrome

Associated genes (4):
- CHRNA4 (cholinergic receptor nicotinic alpha 4 subunit): score 0.40; CTD; 3 papers
- CHRNB2 (cholinergic receptor nicotinic beta 2 subunit): score 0.40; CTD; 1 papers
- KCNT1 (potassium sodium-activated channel subfamily T member 1): score 0.31; CTD; 1 papers
- SLC4A10 (solute carrier family 4 member 10): score 0.30; CTD; 1 papers

UMLS: C0085541
